# positive regulation of response to food

Organism: Rattus norvegicus
Source: Gene Ontology annotations
Aspect: biological process
Evidence codes: IDA direct assay

Any process that activates, maintains, or increases the rate of a response to a food stimulus.

Genes annotated directly (1):
- Ghrl (ghrelin and obestatin prepropeptide): involved in, IDA PMID:17065340

Further genes annotated to more specific terms (5):
Agrp, Ghsr, Npy, Oprm1, Or4m1

Identifier: GO:0032097
Synonyms: up regulation of response to food; up-regulation of response to food; upregulation of response to food
Parent terms: is a regulation of response to food; is a positive regulation of response to nutrient levels
Regulates: positively regulates response to food
Child terms with annotated genes: positive regulation of appetite (6)
